Organism: Homo sapiens
Source: Enrichr library Reactome 2022
Set type: genes taking part in a curated pathway
Resource: https://reactome.org/download-data

Genes (20):
B4GALT1, ALG12, MAN1B1, RFT1, MPDU1, MOGAT2, MOGS, ALG13, GLB1, CTSA, ALG11, EGFL7, ALG8, ALG9, ALG2, ALG14, DPAGT1, ALG6, ALG1, ALG3

Gene list: Diseases Associated With N-glycosylation Of Proteins R-HSA-3781860
